regulation of ER-associated ubiquitin-dependent protein catabolic process (GO:1903069)
Homo sapiens, miEAA, GO Annotations indirect mature

microRNAs (50):
- hsa-let-7a-5p
- hsa-let-7b-5p
- hsa-let-7c-5p
- hsa-let-7d-5p
- hsa-let-7e-5p
- hsa-let-7f-5p
- hsa-let-7g-5p
- hsa-let-7i-5p
- hsa-miR-1285-3p
- hsa-miR-1292-3p
- hsa-miR-196a-3p
- hsa-miR-203b-3p
- hsa-miR-26b-5p
- hsa-miR-3187-5p
- hsa-miR-335-5p
- hsa-miR-3664-3p
- hsa-miR-373-3p
- hsa-miR-375-3p
- hsa-miR-377-5p
- hsa-miR-3927-3p
- hsa-miR-4433a-3p
- hsa-miR-4451
- hsa-miR-4458
- hsa-miR-4500
- hsa-miR-4537
- hsa-miR-455-3p
- hsa-miR-4680-5p
- hsa-miR-4768-3p
- hsa-miR-4797-5p
- hsa-miR-508-5p
- hsa-miR-510-5p
- hsa-miR-5189-5p
- hsa-miR-5586-3p
- hsa-miR-6086
- hsa-miR-612
- hsa-miR-615-3p
- hsa-miR-6499-3p
- hsa-miR-6512-3p
- hsa-miR-6516-5p
- hsa-miR-661
- hsa-miR-6720-5p
- hsa-miR-6831-5p
- hsa-miR-6849-3p
- hsa-miR-6860
- hsa-miR-7158-3p
- hsa-miR-759
- hsa-miR-766-3p
- hsa-miR-93-5p
- hsa-miR-939-3p
- hsa-miR-98-5p
